AL-34662
Homo sapiens, Probes & Drugs

Targets (10):
- HTR1A (5-hydroxytryptamine receptor 1A): cellular pActivity 6.34
- HTR2B (5-hydroxytryptamine receptor 2B): biochemical pActivity 8.7; cellular pActivity 8.09
- ADRA2B (adrenoceptor alpha 2B): cellular pActivity 5.52
- HTR7 (5-hydroxytryptamine receptor 7): biochemical pActivity 5.25
- ADRA2C (adrenoceptor alpha 2C): cellular pActivity 5.16
- HTR2A (5-hydroxytryptamine receptor 2A): biochemical pActivity 9.24; cellular pActivity 7.92
- ADRA2A (adrenoceptor alpha 2A): cellular pActivity 5.61
- HTR2C (5-hydroxytryptamine receptor 2C): cellular pActivity 8.52
- HTR1D (5-hydroxytryptamine receptor 1D): biochemical pActivity 5.1
- HTR4 (5-hydroxytryptamine receptor 4): biochemical pActivity 6.29
